# FURAFYLLINE

Organism: Homo sapiens
Source: Probes & Drugs

Targets (13):
- HIF1A (hypoxia inducible factor 1 subunit alpha): biochemical pActivity 5.1
- BLM (BLM RecQ like helicase): biochemical pActivity 6.05
- CHRM1 (cholinergic receptor muscarinic 1): biochemical pActivity 8.15
- CYP3A4 (cytochrome P450 family 3 subfamily A member 4): biochemical pActivity 4.4
- NFKB1 (nuclear factor kappa B subunit 1): biochemical pActivity 7.2
- CYP1A2 (cytochrome P450 family 1 subfamily A member 2): biochemical pActivity 5.62
- KMT2A (lysine methyltransferase 2A): biochemical pActivity 4.92
- MEN1 (menin 1): biochemical pActivity 4.92
- CYP1A1 (cytochrome P450 family 1 subfamily A member 1): biochemical pActivity 4.62
- NFO: biochemical pActivity 5.05
- PMP22 (peripheral myelin protein 22): biochemical pActivity 4.07
- LMNA (lamin A/C): biochemical pActivity 5.2
- MAPK1 (mitogen-activated protein kinase 1): biochemical pActivity 5.1
